Organism: Homo sapiens
Source: Harmonizome dataset DisGeNET Gene-Disease Associations
Set type: disease
Association: gene-disease associations curated from genetic association studies
Measurement: genetic association by data aggregation from genome-wide association and other genetic association studies

Genes (40):
- ACP3 (acid phosphatase 3)
- ASAP1 (ArfGAP with SH3 domain, ankyrin repeat and PH domain 1)
- ASAP2 (ArfGAP with SH3 domain, ankyrin repeat and PH domain 2)
- ATM (ATM serine/threonine kinase)
- BEGAIN (brain enriched guanylate kinase associated)
- BRAF (B-Raf proto-oncogene, serine/threonine kinase)
- C11orf65 (chromosome 11 open reading frame 65)
- CALCA (calcitonin related polypeptide alpha)
- CCDC6 (coiled-coil domain containing 6)
- DICER1 (dicer 1, ribonuclease III)
- DIO3 (iodothyronine deiodinase 3)
- DUOX2 (dual oxidase 2)
- DYNC1H1 (dynein cytoplasmic 1 heavy chain 1)
- FOXE1 (forkhead box E1)
- HABP2 (hyaluronan binding protein 2)
- HRAS (HRas proto-oncogene, GTPase)
- MAP2K5 (mitogen-activated protein kinase kinase 5)
- MINPP1 (multiple inositol-polyphosphate phosphatase 1)
- MRPS30 (mitochondrial ribosomal protein S30)
- MTOR (mechanistic target of rapamycin kinase)
- MTPAP (mitochondrial poly(A) polymerase)
- NKX2-1 (NK2 homeobox 1)
- NRAS (NRAS proto-oncogene, GTPase)
- PAPOLA (poly(A) polymerase alpha)
- PDAP1 (PDGFA associated protein 1)
- PIK3CA (phosphatidylinositol-4,5-bisphosphate 3-kinase catalytic subunit alpha)
- PIK3CB (phosphatidylinositol-4,5-bisphosphate 3-kinase catalytic subunit beta)
- PIK3CD (phosphatidylinositol-4,5-bisphosphate 3-kinase catalytic subunit delta)
- PIK3CG (phosphatidylinositol-4,5-bisphosphate 3-kinase catalytic subunit gamma)
- PPP2R5C (protein phosphatase 2 regulatory subunit B'gamma)
- REG3A (regenerating family member 3 alpha)
- RET (ret proto-oncogene)
- SNAI1 (snail family transcriptional repressor 1)
- SNAI2 (snail family transcriptional repressor 2)
- SRGAP1 (SLIT-ROBO Rho GTPase activating protein 1)
- TUSC2 (tumor suppressor 2, mitochondrial calcium regulator)
- WARS1 (tryptophanyl-tRNA synthetase 1)
- WDR20 (WD repeat domain 20)
- ZEB1 (zinc finger E-box binding homeobox 1)
- ZEB2 (zinc finger E-box binding homeobox 2)

Set: Nonmedullary Thyroid Carcinoma
Link: https://www.disgenet.org/browser/0/1/0/C3501843
